Gene set: GOBP_ETHER_LIPID_METABOLIC_PROCESS
Species: Mus musculus
Database: MSigDB 2026.2.Mm, GO biological process
Description: ether lipid metabolic process
Exact source: GO:0046485

Members (23):
Pla2g5, Fasn, Agmo, Peds1, Agps, Plaat3, Pla2g6, Plaat1, Chpt1, Gnpat, Pla2g4a, Lipe, Pla2g4c, Pxmp4, Tmem86b, Pex7, Lpcat2, Pla2g10, Dhrs7b, Nceh1, Selenoi, Far1, Pla2g7
